Spina Bifida Cystica
Homo sapiens, DisGeNET, all sources

UMLS: C0037917
Class: Congenital Abnormality

Score 0.3 or more (2):
CHRNA7, GFAP

Score 0.1 to 0.3 (3):
ACTL6A, RUNX1, ACTL6B

Score below 0.1, mostly text-mined (16):
- MTHFR (methylenetetrahydrofolate reductase)
- APOB (apolipoprotein B)
- APOE (apolipoprotein E)
- KAT2A (lysine acetyltransferase 2A)
- H2AX (H2A.X variant histone)
- LIFR (LIF receptor subunit alpha)
- MGMT (O-6-methylguanine-DNA methyltransferase)
- MSX2 (msh homeobox 2)
- SP1 (Sp1 transcription factor)
- ZIC2 (Zic family zinc finger 2)
- ALX1 (ALX homeobox 1)
- TRAF4 (TNF receptor associated factor 4)
- RAB11FIP3 (RAB11 family interacting protein 3)
- CITED2 (Cbp/p300 interacting transactivator with ED-rich tail 2)
- TTC21B (tetratricopeptide repeat domain 21B)
- GPR63 (G protein-coupled receptor 63)
